Phenotype: increased circulating glycerol level
Species: Mus musculus
Database: Mouse Genome Informatics, Mammalian Phenotype annotations of single-gene genotypes
Description: elevated blood level of trihydroxy sugar alcohols that are precursors for synthesis of triacylglycerols, and of phospholipids and cellular glucose in the liver and adipose tissue; fat catabolism results in the release of glycerol and fatty acids into the bloodstream to be used as an energy source
Identifier: MP:0003443
Synonyms: hyperglycerolaemia; hyperglycerolemia
Parent terms: is a increased glycerol level; is a abnormal circulating glycerol level

Genes whose perturbation gives this phenotype (27):
- Bscl2 (BSCL2 lipid droplet biogenesis associated, seipin): Bscl2<tm1.1Lchan>/Bscl2<tm1.1Lchan> PMID:22269949
- Trmt10a (tRNA methyltransferase 10A): Trmt10a<tm1a(EUCOMM)Wtsi>/Trmt10a<tm1a(EUCOMM)Wtsi>
- Akr1b7 (aldo-keto reductase family 1, member B7): Akr1b7<tm1.1Anm>/Akr1b7<tm1.1Anm> PMID:22851578
- Ecscr (endothelial cell surface expressed chemotaxis and apoptosis regulator): Ecscr<tm1a(KOMP)Wtsi>/Ecscr<tm1a(KOMP)Wtsi> PMID:26692198
- Heatr3 (HEAT repeat containing 3): Heatr3<tm1a(EUCOMM)Hmgu>/Heatr3<+>
- Aqp9 (aquaporin 9): Aqp9<tm1Nlsn>/Aqp9<tm1Nlsn> PMID:17360690
- Fabp2 (fatty acid binding protein 2, intestinal): Fabp2<tm1Mto>/Fabp2<tm1Mto> PMID:11023988
- Ift25 (intraflagellar transport 25): Ift25<tm1a(EUCOMM)Wtsi>/Ift25<+>
- Zfp763 (zinc finger protein 763): Zfp763<em1(IMPC)Wtsi>/Zfp763<em1(IMPC)Wtsi>
- Zmym4 (zinc finger, MYM-type 4): Zmym4<em1(IMPC)Wtsi>/Zmym4<+>
- Actr6 (ARP6 actin-related protein 6): Actr6<tm1a(EUCOMM)Wtsi>/Actr6<+>
- Rpn2 (ribophorin II): Rpn2<tm1a(EUCOMM)Wtsi>/Rpn2<+>
- Dgki (diacylglycerol kinase, iota): Dgki<em1(IMPC)Wtsi>/Dgki<em1(IMPC)Wtsi> PMID:32492392
- Dusp3 (dual specificity phosphatase 3 (vaccinia virus phosphatase VH1-related)): Dusp3<tm1b(KOMP)Wtsi>/Dusp3<tm1b(KOMP)Wtsi>
- Gk (glycerol kinase): Gk<tm1Wjc>/Y PMID:9302256
- Lgals7 (lectin, galactose binding, soluble 7): Lgals7<tm1a(EUCOMM)Wtsi>/Lgals7<tm1a(EUCOMM)Wtsi>
- Cav1 (caveolin 1, caveolae protein): Cav1<tm1Mls>/Cav1<tm1Mls> PMID:22326219
- Pde3b (phosphodiesterase 3B, cGMP-inhibited): Pde3b<tm1Yhc>/Pde3b<tm1Yhc> PMID:17143332
- Vamp7 (vesicle-associated membrane protein 7): Vamp7<tm1.1Ics>/Y PMID:22323709
- C1qtnf2 (C1q and tumor necrosis factor related protein 2): C1qtnf2<tm1Lex>/C1qtnf2<tm1Lex> PMID:31439668
- Clpp (caseinolytic mitochondrial matrix peptidase proteolytic subunit): Clpp<tm1a(EUCOMM)Wtsi>/Clpp<tm1a(EUCOMM)Wtsi>
- Trappc9 (trafficking protein particle complex 9): Trappc9<tm1a(EUCOMM)Wtsi>/Trappc9<tm1a(EUCOMM)Wtsi> PMID:32877400
- Ccdc18 (coiled-coil domain containing 18): Ccdc18<tm1a(EUCOMM)Wtsi>/Ccdc18<tm1a(EUCOMM)Wtsi>
- Aspm (abnormal spindle microtubule assembly): Aspm<tm1a(KOMP)Wtsi>/Aspm<tm1a(KOMP)Wtsi>
- Camsap3 (calmodulin regulated spectrin-associated protein family, member 3): Camsap3<tm1a(EUCOMM)Wtsi>/Camsap3<tm1a(EUCOMM)Wtsi>
- Glg1 (golgi apparatus protein 1): Glg1<tm1a(KOMP)Wtsi>/Glg1<+>
- G0s2 (G0/G1 switch gene 2): G0s2<tm1(KOMP)Vlcg>/G0s2<tm1(KOMP)Vlcg> PMID:24556704
